Organism: Mus musculus
Source: Enrichr library MGI Mammalian Phenotype Level 4 2024
Set type: genes associated with a phenotype
Resource: http://www.informatics.jax.org/

Genes (47):
Adam22, Adora2b, Ank3, Atp1a3, Braf, Bsn, Cacnb4, Cyb5d1, Dbnl, Dnm1, Dnmt3a, Fmr1, Gng3, Grm7, Hdac4, Hexa, Hprt1, Iqsec2, Kcna1, Kcnj11, Loxl1, Mag, Myo3b, Cnp, Nrcam,
Otx1, Plcb1, Mbp, Pmp22, Rnd3, Rnf10, Scg5, Scn1a, Senp2, Slc1a2, Slc25a12, Slc2a1, Slc9a1, Snap25, Syn1, Syn2, Synj1, Tal2, Tppp, Usp18, Wwox, Zfp14

Gene set: Convulsive Seizures MP:0000947
